Organism: Canis lupus familiaris
Source: Gene Ontology annotations
Aspect: molecular function
Evidence codes: IEA electronic annotation

Genes annotated directly (1):
- MAS1: enables, IEA

Further genes annotated to more specific terms (2):
AGTR2, AGTR1

GO term: angiotensin receptor activity
Combining with angiotensin to initiate a change in cell activity.
Identifier: GO:0001595
Parent terms: is a G protein-coupled peptide receptor activity
Child terms with annotated genes: angiotensin type I receptor activity (1); angiotensin type II receptor activity (2)
